# BIOCARTA_IL22BP_PATHWAY

Organism: Homo sapiens
Source: MSigDB 2026.2.Hs, BioCarta pathways

IL22 Soluble Receptor Signaling Pathway. IL-22 is an inflammatory cytokine related to IL-10 that is produced by T cells and that induces a response in cells through a heterodimeric cell surface receptor composed of IL-22R1 and IL-10R2C. One of the actions of IL-22 appears to be the induction of the acute phase inflammatory response in hetapocytes, acting through activation of STATs and transcriptional regulation. A gene with homology to the extracellular domain of the cell surface IL-22R1 receptor component was identified that lacked transmembrane and cytoplasmic domains. The protein derived from this gene was found to bind IL-22 and block its interaction with the cell surface receptor. The IL-22 soluble receptor (IL-22BP, IL-22 binding protein) also blocks some of the downstream effects of IL-22 such as STAT activation and the transcriptional induction of genes involved in the immune and inflammatory responses. The IL-22 soluble receptor may act as an anti-inflammatory agent.

Members (9):
JAK1 JAK2 JAK3 SOCS3 STAT1 STAT3 STAT5A STAT5B TYK2
